# Respiratory Distress Syndrome, Adult

Organism: Homo sapiens
Source: Harmonizome dataset HuGE Navigator Gene-Phenotype Associations
Set type: phenotype
Association: gene-phenotype associations by automated GWAS curation
Measurement: genetic association by text-mining

Genes (45):
- ABCB1 (ATP binding cassette subfamily B member 1)
- ACE (angiotensin I converting enzyme)
- ADIPOQ (adiponectin, C1Q and collagen domain containing)
- ADIPOR1 (adiponectin receptor 1)
- ADIPOR2 (adiponectin receptor 2)
- AGT (angiotensinogen)
- AGTR1 (angiotensin II receptor type 1)
- AHR (aryl hydrocarbon receptor)
- ANGPT2 (angiopoietin 2)
- CALCA (calcitonin related polypeptide alpha)
- CXCL8 (C-X-C motif chemokine ligand 8)
- CYP1A1 (cytochrome P450 family 1 subfamily A member 1)
- EGF (epidermal growth factor)
- F5 (coagulation factor V)
- FAAH (fatty acid amide hydrolase)
- GSTM1 (glutathione S-transferase mu 1)
- GSTP1 (glutathione S-transferase pi 1)
- GSTT1 (glutathione S-transferase theta 1)
- HMOX1 (heme oxygenase 1)
- ICAM1 (intercellular adhesion molecule 1)
- IL10 (interleukin 10)
- IL1R1 (interleukin 1 receptor type 1)
- IL1RN (interleukin 1 receptor antagonist)
- IL6 (interleukin 6)
- LTA (lymphotoxin alpha)
- MBL2 (mannose binding lectin 2)
- MTHFR (methylenetetrahydrofolate reductase)
- MYLK (myosin light chain kinase)
- NAMPT (nicotinamide phosphoribosyltransferase)
- NFE2L2 (NFE2 like bZIP transcription factor 2)
- NFKB1 (nuclear factor kappa B subunit 1)
- NLRP2 (NLR family pyrin domain containing 2)
- NOS3 (nitric oxide synthase 3)
- PI3 (peptidase inhibitor 3)
- PLA2G7 (phospholipase A2 group VII)
- PLAU (plasminogen activator, urokinase)
- POPDC3 (popeye domain cAMP effector 3)
- S1PR3 (sphingosine-1-phosphate receptor 3)
- SCGB1A1 (secretoglobin family 1A member 1)
- SERPINE1 (serpin family E member 1)
- SFTPB (surfactant protein B)
- TIRAP (TIR domain containing adaptor protein)
- TNF (tumor necrosis factor)
- UGT1A1 (UDP glucuronosyltransferase family 1 member A1)
- VEGFA (vascular endothelial growth factor A)
